# negative regulation of transcription elongation from rna polymerase ii promoter

Organism: Homo sapiens
Source: Harmonizome dataset GO Biological Process Annotations
Set type: biological process
Association: gene-biological process associations from curated gene annotations
Measurement: association by literature curation

Any process that stops, prevents, or reduces the frequency, rate or extent of transcription elongation, the extension of an RNA molecule after transcription initiation and promoter clearance by the addition of ribonucleotides, catalyzed by RNA polymerase II. (Gene Ontology, GO_0034244)

Genes (10):
- AXIN1 (axin 1)
- EAPP (E2F associated phosphoprotein)
- EZH2 (enhancer of zeste 2 polycomb repressive complex 2 subunit)
- NELFA (negative elongation factor complex member A)
- NELFE (negative elongation factor complex member E)
- RECQL5 (RecQ like helicase 5)
- RNF168 (ring finger protein 168)
- RNF8 (ring finger protein 8)
- SHH (sonic hedgehog signaling molecule)
- SUPT4H1 (SPT4 homolog, DSIF elongation factor subunit)

Link: http://amigo.geneontology.org/amigo/term/GO:0034244
